fatty acid homeostasis
Homo sapiens, Gene Ontology annotations

Any process involved in the maintenance of an internal steady state of fatty acid within an organism or cell.

Identifier: GO:0055089
Parent terms: is a lipid homeostasis
Aspect: biological process
Evidence codes: IDA direct assay; IEA electronic annotation; IMP mutant phenotype; ISS sequence or structural similarity; TAS traceable author statement

Genes annotated directly (11):
- ACACB (acetyl-CoA carboxylase beta): involved in, TAS
- ADORA1 (adenosine A1 receptor): involved in, IEA
- APOE (apolipoprotein E): involved in, IDA (has input arachidonic acid; has input polyunsaturated fatty acid; has input all-cis-docosa-4,7,10,13,16,19-hexaenoic acid) PMID:24345162
- DGAT1 (diacylglycerol O-acyltransferase 1): involved in, IEA
- INS (insulin): involved in, IMP PMID:1184755
- MIR132 (microRNA 132): involved in, IDA (occurs in endothelial cell of umbilical vein) PMID:24924687
- MLXIPL (MLX interacting protein like): involved in, ISS
- NR1H4 (nuclear receptor subfamily 1 group H member 4): involved in, IEA
- POLD1 (DNA polymerase delta 1, catalytic subunit): involved in, IMP PMID:23770608
- PRKAA2 (protein kinase AMP-activated catalytic subunit alpha 2): involved in, TAS; ISS
- XBP1 (X-box binding protein 1): involved in, ISS

Genes annotated directly: involved in, ISS; IEA (5):
ABCD1, DGAT2, ENPP7, PRKAA1, SIRT1
